ulcer tissue
Homo sapiens, Harmonizome dataset TISSUES Text-mining Tissue Protein Expression Evidence Scores

A lesion of the skin or of a mucous membrane, such as the one lining the stomach or duodenum, that is accompanied by formation of pus and necrosis of surrounding tissue, usually resulting from inflammation or ischemia. (BRENDA Tissue and Enzyme Source Ontology, BTO_0004570)

Set type: tissue
Association: protein-tissue associations from automated text-mining of biomedical literature
Measurement: association by text-mining

Genes (24):
- PTGES3 (prostaglandin E synthase 3)
- PTGES2 (prostaglandin E synthase 2)
- SLC26A6 (solute carrier family 26 member 6)
- SLC26A3 (solute carrier family 26 member 3)
- FGF2 (fibroblast growth factor 2)
- AZU1 (azurocidin 1)
- TFF1 (trefoil factor 1)
- MMP3 (matrix metallopeptidase 3)
- KLK1 (kallikrein 1)
- MMP1 (matrix metallopeptidase 1)
- PTGES (prostaglandin E synthase)
- SDC2 (syndecan 2)
- MMP8 (matrix metallopeptidase 8)
- LCN2 (lipocalin 2)
- FN1 (fibronectin 1)
- LGALS1 (galectin 1)
- PDPN (podoplanin)
- VWF (von Willebrand factor)
- AGT (angiotensinogen)
- TERT (telomerase reverse transcriptase)
- PTGS2 (prostaglandin-endoperoxide synthase 2)
- CCN2 (cellular communication network factor 2)
- LEPR (leptin receptor)
- TNC (tenascin C)
